microRNA set: NONMMUG016206
Species: Mus musculus
Database: miEAA, NPInter mature

microRNAs (9):
mmu-miR-136-5p, mmu-miR-139-5p, mmu-miR-144-3p, mmu-miR-181a-5p, mmu-miR-181b-5p, mmu-miR-181c-5p, mmu-miR-181d-5p, mmu-miR-582-5p, mmu-miR-802-5p
